Organism: Rattus norvegicus
Source: miEAA, GO Annotations indirect mature

microRNAs (30):
rno-miR-200a-3p, rno-miR-17-5p, rno-miR-338-3p, rno-miR-22-5p, rno-miR-132-3p, rno-miR-30c-1-3p, rno-miR-145-5p, rno-miR-101a-3p, rno-miR-150-5p, rno-let-7d-3p, rno-miR-26b-5p, rno-miR-433-3p, rno-miR-129-5p, rno-miR-350, rno-miR-375-3p, rno-miR-335, rno-miR-1-3p, rno-miR-351-3p, rno-miR-450a-5p, rno-miR-212-3p, rno-miR-206-3p, rno-miR-190a-5p, rno-miR-290, rno-miR-133b-3p, rno-miR-27a-5p,
rno-miR-30c-5p, rno-miR-133a-3p, rno-miR-19b-3p, rno-miR-146a-5p, rno-miR-27b-3p

microRNA set: signal transduction (GO:0007165)
